Organism: Homo sapiens
Source: Alliance of Genome Resources disease annotations
Evidence codes: IAGP association of genotype and phenotype; IEA electronic annotation

Associated genes (1):
- SGMS2 (sphingomyelin synthase 2): implicated, IAGP | implicated via orthology, IEA based on sgms2a (Dre), sgms2b (Dre)

Disease: calvarial doughnut lesions with bone fragility
An osteochondrodysplasia that is characterized by low bone mineral density, multiple spinal and peripheral fractures beginning in childhood, and sclerotic doughnut-shaped lesions in the cranial bones.
Identifier: DOID:0080721
Synonyms: calvarial doughnut lesions-bone fragility syndrome; calvarial doughnut lesions with bone fragility with or without spondylometaphyseal dysplasia; CDL; familial doughnut lesions of skull
Parent terms: is a osteochondrodysplasia
